hydroxypyruvate reductase [NAD(P)H] activity
Bos taurus, Gene Ontology annotations

Catalysis of the reaction: (R)-glycerate + NAD(P)+ = 3-hydroxypyruvate + NAD(P)H + H+.

Identifier: GO:0016618
Parent terms: is a oxidoreductase activity, acting on the CH-OH group of donors, NAD or NADP as acceptor
Child terms with annotated genes: hydroxypyruvate reductase (NADH) activity (1)
Aspect: molecular function
Evidence codes: IBA biological aspect of ancestor

Genes annotated directly (1):
- LOC515578 (uncharacterized LOC515578): enables, IBA

Further genes annotated to more specific terms (1):
- GRHPR (glyoxylate and hydroxypyruvate reductase)
